Organism: Rattus norvegicus
Source: Gene Ontology annotations
Aspect: biological process
Evidence codes: IEA electronic annotation; ISO sequence orthology; ISS sequence or structural similarity

Genes annotated directly (5):
- Abca2 (ATP binding cassette subfamily A member 2): acts upstream of, ISO
- Epha4 (Eph receptor A4): involved in, IEA; ISO
- Lyn (LYN proto-oncogene, Src family tyrosine kinase): involved in, IEA; ISO
- Picalm (phosphatidylinositol binding clathrin assembly protein): involved in, ISS; ISO
- Spon1 (spondin 1): acts upstream of or within, ISO

Genes annotated directly: involved in, ISO (5):
Ager App Efna1 Efna3 Rock2

Further genes annotated to more specific terms (17):
- Slc2a13 (solute carrier family 2 member 13)
- Clu (clusterin)
- Apoe (apolipoprotein E)
- Ifngr1 (interferon gamma receptor 1)
- Sp1 (Sp1 transcription factor)
- Chrna7 (cholinergic receptor nicotinic alpha 7 subunit)
- Rela (RELA proto-oncogene, NF-kB subunit)
- Lrrtm3 (leucine rich repeat transmembrane neuronal 3)
- Mir206 (microRNA 206)
- Gsk3a (glycogen synthase kinase 3 alpha)
- Gsap (gamma-secretase activating protein)
- Reck (reversion-inducing-cysteine-rich protein with kazal motifs)
- Casp3 (caspase 3)
- Ifng (interferon gamma)
- Tnf (tumor necrosis factor)
- Abcg1 (ATP binding cassette subfamily G member 1)
- Csnk1e (casein kinase 1, epsilon)

GO term: positive regulation of amyloid precursor protein catabolic process
Any process that activates or increases the frequency, rate or extent of amyloid precursor protein catabolic process.
Identifier: GO:1902993
Synonyms: positive regulation of amyloid precursor protein breakdown; positive regulation of amyloid precursor protein catabolism; positive regulation of amyloid precursor protein degradation; positive regulation of APP catabolic process; positive regulation of APP catabolism; up regulation of amyloid precursor protein breakdown
Parent terms: is a positive regulation of protein metabolic process; is a regulation of amyloid precursor protein catabolic process
Regulates: positively regulates amyloid precursor protein catabolic process
Child terms with annotated genes: positive regulation of amyloid-beta formation (22)
